microRNA set: chondrocyte development (GO:0002063)
Species: Rattus norvegicus
Database: miEAA, GO Annotations indirect mature

microRNAs (4):
rno-miR-101a-3p, rno-miR-494-3p, rno-miR-503-5p, rno-miR-99a-5p
